Organism: Homo sapiens
Source: Enrichr library BioPlex 2017
Set type: proteins that physically interact with the named protein or belong to its complex
Resource: http://bioplex.hms.harvard.edu/

Genes (11):
- PCNX3 (pecanex 3)
- MINDY1 (MINDY lysine 48 deubiquitinase 1)
- ATP2B2 (ATPase plasma membrane Ca2+ transporting 2)
- UBB (ubiquitin B)
- TMEM63A (transmembrane protein 63A)
- SQOR (sulfide quinone oxidoreductase)
- AMFR (autocrine motility factor receptor)
- GTF2E1 (general transcription factor IIE subunit 1)
- ZFTRAF1 (zinc finger TRAF-type and ring finger containing 1)
- MID1IP1 (MID1 interacting protein 1)
- ATG9A (autophagy related 9A)

Gene set: SLC45A2
